Organism: Mus musculus
Source: Mouse Genome Informatics, Mammalian Phenotype annotations of single-gene genotypes

Genes whose perturbation gives this phenotype (9):
- Vsx1 (visual system homeobox 1): Vsx1<tm1Mci>/Vsx1<tm1Mci> PMID:14745032; Vsx1<tm2Mci>/Vsx1<tm2Mci> PMID:14745032; Vsx1<tm1Bhr>/Vsx1<tm2Bhr> PMID:15043821
- Crx (cone-rod homeobox): Crx<tm1Clc>/Crx<tm1Clc> PMID:14730587
- Bhlhe22 (basic helix-loop-helix family, member e22): Bhlhe22<tm1Gan>/Bhlhe22<tm1Gan> PMID:17092954
- Gnat2 (G protein subunit alpha transducin 2): Gnat2<m1Erica>/Gnat2<m1Erica> PMID:23580486
- Ppt1 (palmitoyl-protein thioesterase 1): Ppt1<tm1Hof>/Ppt1<tm1Hof> PMID:31578378
- Atoh7 (atonal bHLH transcription factor 7): Atoh7<tm1Gla>/Atoh7<tm1Gla> PMID:15980246; Atoh7<tm1Gan>/Atoh7<tm1Gan> PMID:17092954
- Mef2d (myocyte enhancer factor 2D): Mef2d<tm1.2Tfur>/Mef2d<tm1.2Tfur> PMID:25757744
- Irx5 (Iroquois homeobox 5): Irx5<tm1Hui>/Irx5<tm1Hui> PMID:16182275
- Dscam (DS cell adhesion molecule): Dscam<2J>/Dscam<2J> PMID:23300735

Phenotype: abnormal retina cone bipolar cell morphology
any structural anomaly of the retinal bipolar cells that connect to both ganglion and amacrine cells
Identifier: MP:0006075
Synonyms: abnormal retinal cone bipolar cell morphology
Parent terms: is a abnormal retina bipolar cell morphology
